# betaine-aldehyde dehydrogenase (NAD+) activity

Organism: Drosophila melanogaster
Source: Gene Ontology annotations
Aspect: molecular function
Evidence codes: ISS sequence or structural similarity

Catalysis of the reaction: betaine aldehyde + NAD+ + H2O = betaine + NADH + H+.

Genes annotated directly (1):
- Aldh7A1 (Aldehyde dehydrogenase 7 family member A1): enables, ISS

Identifier: GO:0008802
Parent terms: is a aldehyde dehydrogenase (NAD+) activity
